DNA topoisomerase type I (single strand cut, ATP-independent) activity (GO:0003917)
Homo sapiens, miEAA, GO Annotations indirect mature

microRNAs (34):
- hsa-let-7a-2-3p
- hsa-let-7c-3p
- hsa-let-7g-3p
- hsa-miR-1200
- hsa-miR-1278
- hsa-miR-186-5p
- hsa-miR-192-5p
- hsa-miR-1976
- hsa-miR-215-5p
- hsa-miR-222-3p
- hsa-miR-2355-5p
- hsa-miR-23a-3p
- hsa-miR-24-3p
- hsa-miR-26b-5p
- hsa-miR-320a-3p
- hsa-miR-3606-5p
- hsa-miR-374a-5p
- hsa-miR-4279
- hsa-miR-4324
- hsa-miR-4712-5p
- hsa-miR-4722-3p
- hsa-miR-484
- hsa-miR-493-5p
- hsa-miR-544b
- hsa-miR-5571-5p
- hsa-miR-5701
- hsa-miR-633
- hsa-miR-660-3p
- hsa-miR-6727-3p
- hsa-miR-6747-3p
- hsa-miR-6791-3p
- hsa-miR-6829-3p
- hsa-miR-6869-5p
- hsa-miR-770-5p
